Gene set: Sinoatrial Node (SAN) Cell Heart Mouse
Species: Mus musculus
Database: Enrichr library CellMarker 2024
Set type: marker genes of a cell type
Resource: http://bio-bigdata.hrbmu.edu.cn/CellMarker/

Genes (13):
- Ednrb (endothelin receptor type B)
- Gjc1 (gap junction protein, gamma 1)
- Hcn1 (hyperpolarization activated cyclic nucleotide gated potassium channel 1)
- Hcn4 (hyperpolarization-activated, cyclic nucleotide-gated K+ 4)
- Igfbp5 (insulin-like growth factor binding protein 5)
- Isl1 (ISL1 transcription factor, LIM/homeodomain)
- Ntm (neurotrimin)
- Pde1a (phosphodiesterase 1A, calmodulin-dependent)
- Rgs6 (regulator of G-protein signaling 6)
- Shox2 (SHOX homeobox 2)
- Smoc2 (SPARC related modular calcium binding 2)
- Tbx18 (T-box18)
- Tbx3 (T-box 3)
